Organism: Homo sapiens
Source: Enrichr library Jensen DISEASES
Set type: genes associated with a disease
Resource: http://diseases.jensenlab.org/

Genes (12):
ACE2, CLTRN, RNF128, RNF186, SARDH, SLC15A1, SLC25A45, SLC36A1, SLC3A1, SLC6A18, SLC6A19, SLC6A20

Set: Hartnup disease
